microRNA set: cation transmembrane transporter activity
Species: Mus musculus
Database: miEAA, miRPathDB GO Molecular function mature

microRNAs (10):
mmu-miR-151-5p mmu-miR-1983 mmu-miR-1b-3p mmu-miR-3097-5p mmu-miR-323-3p mmu-miR-3470b mmu-miR-412-3p mmu-miR-471-3p mmu-miR-488-3p mmu-miR-669g
